GO term: DNA ADP-ribosylation
Species: Xenopus laevis
Database: Gene Ontology annotations
Description: The covalent attachment of an ADP-ribosyl group to a residue in double-stranded DNA.
Identifier: GO:0030592
Parent terms: is a DNA modification
Aspect: biological process
Evidence codes: ISS sequence or structural similarity

Genes annotated directly (1):
- parp1.L (poly(ADP-ribose) polymerase 1 L homeolog): acts upstream of or within, ISS
